Regulator: CEBPG (CCAAT enhancer binding protein gamma)
Species: Homo sapiens
Database: RegNetwork

Targets (15):
ATF2, ATF4, ATF5, CEBPB, CEBPD, CEBPG, CREB3L3, DDIT3, FOS, GTF2F2, HBB, IL4, MLLT6, POLR2M, SFTPD
